Organism: Homo sapiens
Source: Harmonizome dataset Pathway Commons Protein-Protein Interactions
Set type: interacting protein
Association: protein-protein associations from low-throughput or high-throughput protein-protein interaction data
Measurement: association by data aggregation

Genes (75):
- ADRM1 (ADRM1 26S proteasome ubiquitin receptor)
- BAG3 (BAG cochaperone 3)
- CDC42 (cell division cycle 42)
- CDK1 (cyclin dependent kinase 1)
- CDK2 (cyclin dependent kinase 2)
- CDK5 (cyclin dependent kinase 5)
- CSF1 (colony stimulating factor 1)
- CSF1R (colony stimulating factor 1 receptor)
- EGF (epidermal growth factor)
- EGFR (epidermal growth factor receptor)
- EIF2AK2 (eukaryotic translation initiation factor 2 alpha kinase 2)
- FKBP4 (FKBP prolyl isomerase 4)
- GAB1 (GRB2 associated binding protein 1)
- GHR (growth hormone receptor)
- GOLGB1 (golgin B1)
- GRB2 (growth factor receptor bound protein 2)
- HGF (hepatocyte growth factor)
- HSPD1 (heat shock protein family D (Hsp60) member 1)
- INO80E (INO80 complex subunit E)
- INS (insulin)
- INSR (insulin receptor)
- ITGA1 (integrin subunit alpha 1)
- JAK1 (Janus kinase 1)
- JAK3 (Janus kinase 3)
- KATNB1 (katanin regulatory subunit B1)
- KDR (kinase insert domain receptor)
- KPNA2 (karyopherin subunit alpha 2)
- KPNB1 (karyopherin subunit beta 1)
- LMAN1 (lectin, mannose binding 1)
- MET (MET proto-oncogene, receptor tyrosine kinase)
- NFRKB (nuclear factor related to kappaB binding protein)
- NRF1 (nuclear respiratory factor 1)
- PAAF1 (proteasomal ATPase associated factor 1)
- PDGFB (platelet derived growth factor subunit B)
- PDGFRB (platelet derived growth factor receptor beta)
- PSMB3 (proteasome 20S subunit beta 3)
- PSMB5 (proteasome 20S subunit beta 5)
- PSMB6 (proteasome 20S subunit beta 6)
- PSMC1 (proteasome 26S subunit, ATPase 1)
- PSMC2 (proteasome 26S subunit, ATPase 2)
- PSMC3 (proteasome 26S subunit, ATPase 3)
- PSMC4 (proteasome 26S subunit, ATPase 4)
- PSMC5 (proteasome 26S subunit, ATPase 5)
- PSMC6 (proteasome 26S subunit, ATPase 6)
- PSMD1 (proteasome 26S subunit, non-ATPase 1)
- PSMD10 (proteasome 26S subunit, non-ATPase 10)
- PSMD11 (proteasome 26S subunit, non-ATPase 11)
- PSMD12 (proteasome 26S subunit, non-ATPase 12)
- PSMD14 (proteasome 26S subunit, non-ATPase 14)
- PSMD2 (proteasome 26S subunit ubiquitin receptor, non-ATPase 2)
- PSMD3 (proteasome 26S subunit, non-ATPase 3)
- PSMD4 (proteasome 26S subunit ubiquitin receptor, non-ATPase 4)
- PSMD6 (proteasome 26S subunit, non-ATPase 6)
- PSMD7 (proteasome 26S subunit, non-ATPase 7)
- PSMD8 (proteasome 26S subunit, non-ATPase 8)
- RAD23B (RAD23 nucleotide excision repair protein B)
- SFN (stratifin)
- SHC1 (SHC adaptor protein 1)
- SOS1 (SOS Ras/Rac guanine nucleotide exchange factor 1)
- SRC (SRC proto-oncogene, non-receptor tyrosine kinase)
- STAT1 (signal transducer and activator of transcription 1)
- STAT3 (signal transducer and activator of transcription 3)
- STAT5A (signal transducer and activator of transcription 5A)
- STAT5B (signal transducer and activator of transcription 5B)
- STAT6 (signal transducer and activator of transcription 6)
- TFPT (TCF3 fusion partner)
- TMED10 (transmembrane p24 trafficking protein 10)
- TMED9 (transmembrane p24 trafficking protein 9)
- TRAF2 (TNF receptor associated factor 2)
- TXNL1 (thioredoxin like 1)
- UBC (ubiquitin C)
- UCHL5 (ubiquitin C-terminal hydrolase L5)
- USP14 (ubiquitin specific peptidase 14)
- VEGFA (vascular endothelial growth factor A)
- WASL (WASP like actin nucleation promoting factor)

Gene set: PTPN2
protein tyrosine phosphatase, non-receptor type 2. The protein encoded by this gene is a member of the protein tyrosine phosphatase (PTP) family. Members of the PTP family share a highly conserved catalytic motif, which is essential for the catalytic activity. PTPs are known to be signaling molecules that regulate a variety of cellular processes including cell growth, differentiation, mitotic cycle, and oncogenic transformation. Epidermal growth factor receptor and the adaptor protein Shc were reported to be substrates of this PTP, which suggested the roles in growth factor mediated cell signaling. Multiple alternatively spliced transcript variants encoding different isoforms have been found. Two highly related but distinctly processed pseudogenes that localize to chromosomes 1 and 13, respectively, have been reported. [provided by RefSeq, May 2011] (NCBI Entrez Gene Database, 5771)
Link: http://www.ncbi.nlm.nih.gov/gene/5771
